# PMC6636862-NIHMS1534202-supplement-6.xlsx-PP1 Up-Symbol

Organism: Homo sapiens
Source: Enrichr library Rummagene signatures
Set type: gene sets mined from supplementary tables of open-access papers
Resource: https://rummagene.com/

Labelled up (125):
- AGAP3 (ArfGAP with GTPase domain, ankyrin repeat and PH domain 3)
- ANK3 (ankyrin 3)
- APBB1 (amyloid beta precursor protein binding family B member 1)
- APBB2 (amyloid beta precursor protein binding family B member 2)
- ARHGAP23 (Rho GTPase activating protein 23)
- ASB3 (ankyrin repeat and SOCS box containing 3)
- ATXN10 (ataxin 10)
- AXDND1 (axonemal dynein light chain domain containing 1)
- BCAR1 (BCAR1 scaffold protein, Cas family member)
- BIN1 (bridging integrator 1)
- BMPR2 (bone morphogenetic protein receptor type 2)
- CACNA2D2 (calcium voltage-gated channel auxiliary subunit alpha2delta 2)
- CACNG2 (calcium voltage-gated channel auxiliary subunit gamma 2)
- CCDC88C (coiled-coil and HOOK domain protein 88C)
- CCHCR1 (coiled-coil alpha-helical rod protein 1)
- CDH19 (cadherin 19)
- CDH22 (cadherin 22)
- CELF5 (CUGBP Elav-like family member 5)
- COG7 (component of oligomeric golgi complex 7)
- COL23A1 (collagen type XXIII alpha 1 chain)
- CRY2 (cryptochrome circadian regulator 2)
- DCBLD1 (discoidin, CUB and LCCL domain containing 1)
- DIS3L2 (DIS3 like 3'-5' exoribonuclease 2)
- DLGAP2 (DLG associated protein 2)
- DNAJB9 (DnaJ heat shock protein family (Hsp40) member B9)
- DNMT3B (DNA methyltransferase 3 beta)
- DPYSL2 (dihydropyrimidinase like 2)
- EEF2KMT (eukaryotic elongation factor 2 lysine methyltransferase)
- EML1 (EMAP like 1)
- EPC2 (enhancer of polycomb 2)
- FAM124A (family with sequence similarity 124 member A)
- FAM86B1 (family with sequence similarity 86 member B1 (gene/pseudogene))
- FAM86B2 (family with sequence similarity 86 member B2)
- FBXO16 (F-box protein 16)
- FRK (fyn related Src family tyrosine kinase)
- FRS2 (fibroblast growth factor receptor substrate 2)
- GALNT17 (polypeptide N-acetylgalactosaminyltransferase 17)
- GLI2 (GLI family zinc finger 2)
- GPR25 (G protein-coupled receptor 25)
- GPR75-ASB3 (GPR75-ASB3 readthrough)
- GRTP1 (growth hormone regulated TBC protein 1)
- HCK (HCK proto-oncogene, Src family tyrosine kinase)
- HK1 (hexokinase 1)
- HSD17B4 (hydroxysteroid 17-beta dehydrogenase 4)
- ID1 (inhibitor of DNA binding 1)
- IQSEC1 (IQ motif and Sec7 domain ArfGEF 1)
- IQSEC3 (IQ motif and Sec7 domain ArfGEF 3)
- ITPR3 (inositol 1,4,5-trisphosphate receptor type 3)
- JAKMIP1 (janus kinase and microtubule interacting protein 1)
- KCNK12 (potassium two pore domain channel subfamily K member 12)
- KCNK2 (potassium two pore domain channel subfamily K member 2)
- KIF26B (kinesin family member 26B)
- KIF2A (kinesin family member 2A)
- KLHL13 (kelch like family member 13)
- LHX6 (LIM homeobox 6)
- LINGO2 (leucine rich repeat and Ig domain containing 2)
- LUZP2 (leucine zipper protein 2)
- MCM8 (minichromosome maintenance 8 homologous recombination repair factor)
- METTL15 (methyltransferase 15, mitochondrial 12S rRNA N4-cytidine)
- METTL15P1 (methyltransferase like 15 pseudogene 1)
- MMS19 (MMS19 cytosolic iron-sulfur assembly component)
- MYF6 (myogenic factor 6)
- N4BP3 (NEDD4 binding protein 3)
- NDNF (neuron derived neurotrophic factor)
- NES (nestin)
- NFATC1 (nuclear factor of activated T cells 1)
- NHSL2 (NHS like 2)
- NOS3 (nitric oxide synthase 3)
- NR5A2 (nuclear receptor subfamily 5 group A member 2)
- P3H2 (prolyl 3-hydroxylase 2)
- PALM2AKAP2 (PALM2 and AKAP2 fusion)
- PAPSS1 (3'-phosphoadenosine 5'-phosphosulfate synthase 1)
- PCDH1 (protocadherin 1)
- PCDH18 (protocadherin 18)
- PCIF1 (phosphorylated CTD interacting factor 1)
- PDE1C (phosphodiesterase 1C)
- PGBD5 (piggyBac transposable element derived 5)
- PJA1 (praja ring finger ubiquitin ligase 1)
- PKNOX2 (PBX/knotted 1 homeobox 2)
- PODXL (podocalyxin like)
- PTPRN2 (protein tyrosine phosphatase receptor type N2)
- RGS2 (regulator of G protein signaling 2)
- RNASE11 (ribonuclease A family member 11 (inactive))
- ROBO1 (roundabout guidance receptor 1)
- SALL3 (spalt like transcription factor 3)
- SHISA3 (shisa family member 3)
- SKI (SKI proto-oncogene)
- SLC16A7 (solute carrier family 16 member 7)
- SLC45A3 (solute carrier family 45 member 3)
- SLC6A19 (solute carrier family 6 member 19)
- SMYD2 (SET and MYND domain containing 2)
- SNX19 (sorting nexin 19)
- SPOCK3 (SPARC (osteonectin), cwcv and kazal like domains proteoglycan 3)
- SRD5A2 (steroid 5 alpha-reductase 2)
- SSH1 (slingshot protein phosphatase 1)
- ST6GAL1 (ST6 beta-galactoside alpha-2,6-sialyltransferase 1)
- STON1 (stonin 1)
- STON1-GTF2A1L (STON1-GTF2A1L readthrough)
- SYN1 (synapsin I)
- TGIF2 (TGFB induced factor homeobox 2)
- TMEM17 (transmembrane protein 17)
- TMEM184C (transmembrane protein 184C)
- TRIM43 (tripartite motif containing 43)
- TRIM43B (tripartite motif containing 43B)
- TRIM49 (tripartite motif containing 49)
- TRIM49B (tripartite motif containing 49B)
- TRIM49C (tripartite motif containing 49C)
- TRIM49D1 (tripartite motif containing 49D1)
- TRIM49D2 (tripartite motif containing 49D2)
- TRIM51 (tripartite motif-containing 51)
- TRIM51G (tripartite motif-containing 51G)
- TRIM64 (tripartite motif containing 64)
- TRIM64B (tripartite motif containing 64B)
- TRIM64C (tripartite motif containing 64C)
- TRIM77 (tripartite motif containing 77)
- UBE2D2 (ubiquitin conjugating enzyme E2 D2)
- UST (uronyl 2-sulfotransferase)
- UTS2R (urotensin 2 receptor)
- VAT1L (vesicle amine transport 1 like)
- WASL (WASP like actin nucleation promoting factor)
- ZCCHC13 (zinc finger CCHC-type containing 13)
- ZIC3 (Zic family zinc finger 3)
- ZMIZ1 (zinc finger MIZ-type containing 1)
- ZMYND8 (zinc finger MYND-type containing 8)
- ZNF469 (zinc finger protein 469)

Study: PMC6636862
